# AAAACUG

Organism: Homo sapiens
Source: miEAA, miRBase Seed family mature

microRNAs (6):
- hsa-miR-548a-3p
- hsa-miR-548ar-3p
- hsa-miR-548az-3p
- hsa-miR-548bc
- hsa-miR-548e-3p
- hsa-miR-548f-3p
